TRIP10 (Homo sapiens): relations recorded in MSigDB transcription factor motif sets

TRIP10 has its expression controlled by CRX; ESRRA; ETS2; HSF1; ITGAL; JUN; MAZ; MEF2A; MYC; PITX2; SP1; STAT3; TCF3.